# Refractory anemia with ringed sideroblasts

Organism: Homo sapiens
Source: Enrichr library DisGeNET
Set type: genes associated with a disease
Resource: https://www.disgenet.org

Genes (18):
- FOXP3 (forkhead box P3)
- RARS1 (arginyl-tRNA synthetase 1)
- MVD (mevalonate diphosphate decarboxylase)
- CD34 (CD34 molecule)
- MPL (MPL proto-oncogene, thrombopoietin receptor)
- FANCB (FA complementation group B)
- CSF3 (colony stimulating factor 3)
- ALAS2 (5'-aminolevulinate synthase 2)
- IGHV1-12 (immunoglobulin heavy variable 1-12 (pseudogene))
- SF3B1 (splicing factor 3b subunit 1)
- NRAS (NRAS proto-oncogene, GTPase)
- TET2 (tet methylcytosine dioxygenase 2)
- EPOR (erythropoietin receptor)
- CXCR4 (C-X-C motif chemokine receptor 4)
- CDK13 (cyclin dependent kinase 13)
- DNMT3A (DNA methyltransferase 3 alpha)
- GDF15 (growth differentiation factor 15)
- JAK2 (Janus kinase 2)
